Organism: Rattus norvegicus
Source: Reactome, Enrichment Map gene sets
Note: members projected from human orthologs

Genes (107):
- Casp14 (caspase 14)
- Krtap11-1 (keratin associated protein 11-1)
- Krt6c (keratin 6c)
- Krt12 (keratin 12)
- Dsc3 (desmocollin 3)
- Krt87 (keratin 87)
- Rptn (repetin)
- LOC134481131 (keratin-associated protein 20-2-like)
- Krt20 (keratin 20)
- Spink6 (serine peptidase inhibitor, Kazal type 6)
- Krt32 (keratin 32)
- Krt85 (keratin 85)
- Dsg4 (desmoglein 4)
- Krt72 (keratin 72)
- Krt35 (keratin 35)
- Evpl (envoplakin)
- Krt23 (keratin 23)
- Tgm1 (transglutaminase 1)
- Krt28 (keratin 28)
- Krt81 (keratin 81)
- LOC102551406 (keratin-associated protein 20-2-like)
- Perp (p53 apoptosis effector related to PMP22)
- Krtap13-1 (keratin associated protein 13-1)
- Krtap1-1 (keratin associated protein 1-1)
- Jup (junction plakoglobin)
- Stfa2l3 (stefin A2-like 3)
- AABR07001416.1
- Sprr3 (small proline-rich protein 3)
- Krt86 (keratin 86)
- Krt71 (keratin 71)
- Krt33a (keratin 33A)
- Krt79 (keratin 79)
- LOC680428 (hypothetical protein LOC680428)
- LOC102553726 (keratin, type II cytoskeletal 6A-like)
- Cela2a (chymotrypsin like elastase 2A)
- Krt17 (keratin 17)
- Krt10 (keratin 10)
- Krt75 (keratin 75)
- Klk14 (kallikrein related-peptidase 14)
- Krtap31-1 (keratin associated protein 31-1)
- Pkp1 (plakophilin 1)
- Krtap29-1 (keratin associated like protein 29-1)
- Krtap1-3 (keratin associated protein 1-3)
- Krt2 (keratin 2)
- Krt18 (keratin 18)
- Krt24 (keratin 24)
- Krtap3-3 (keratin associated protein 3-3)
- Krt39 (keratin 39)
- Krtap9-5l (keratin associated protein 9-5 like)
- Krt73 (keratin 73)
- Dsg1 (desmoglein 1)
- Krt15 (keratin 15)
- Krt9 (keratin 9)
- Dsc2 (desmocollin 2)
- Pkp3 (plakophilin 3)
- Krtap2-4 (keratin associated protein 2-4)
- Spink5 (serine peptidase inhibitor, Kazal type 5)
- Pkp4 (plakophilin 4)
- Krt84 (keratin 84)
- Krt77 (keratin 77)
- Krtap1-5l1 (keratin associated protein 1-5 like 1)
- Krt33b (keratin 33B)
- Krtap3-1 (keratin associated protein 3-1)
- Krt14 (keratin 14)
- Pkp2 (plakophilin 2)
- Krt25 (keratin 25)
- Klk12 (kallikrein related-peptidase 12)
- Krt8 (keratin 8)
- Krt5 (keratin 5)
- Krtap8-1 (keratin associated protein 8-1)
- Krt19 (keratin 19)
- Krt36 (keratin 36)
- Krt82 (keratin 82)
- Dsp (desmoplakin)
- Krtap5-8 (keratin associated protein 5-8)
- Krt26 (keratin 26)
- Lipn (lipase, family member N)
- Dsg3 (desmoglein 3)
- Krtap10-9 (keratin associated protein 10-9)
- Krtap6-5
- Krt4 (keratin 4)
- LOC102551497 (keratin-associated protein 20-2-like)
- Krt27 (keratin 27)
- LOC100910814 (keratin-associated protein 9-1-like)
- Krt6a (keratin 6A)
- Krt78 (keratin 78)
- Ppl (periplakin)
- LOC120093742 (keratin, type II cytoskeletal 6A-like)
- Krt80 (keratin 80)
- Krt83 (keratin 83)
- Krt13 (keratin 13)
- Krtap31-2 (keratin associated protein 31-2)
- Krtap24-1 (keratin associated protein 24-1)
- Lipm (lipase, family member M)
- Klk8 (kallikrein related-peptidase 8)
- Lipk (lipase, family member K)
- Krt7 (keratin 7)
- Cdsn (corneodesmosin)
- Kazn (kazrin, periplakin interacting protein)
- Krt1 (keratin 1)
- Krtap16-5 (keratin associated protein 16-5)
- Dsg2 (desmoglein 2)
- Klk13 (kallikrein related-peptidase 13)
- Klk5 (kallikrein related-peptidase 5)
- Krt40 (keratin 40)
- Dsc1 (desmocollin 1)
- Krt76 (keratin 76)

Pathway: Keratinization
Identifier: R-RNO-6805567.1
